# mucopolysaccharidosis Ih/s

Organism: Homo sapiens
Source: Rat Genome Database disease ontology annotations
Evidence codes: IAGP association of genotype and phenotype

A mucopolysaccharidosis I characterized by an intermediate severity of symptoms including short stature, corneal clouding, joint stiffening, umbilical hernia, dysostosis multiplex, hepatosplenomegaly, and little to no intellectual dysfunction that has material basis in homozygous or compound heterozygous mutation in the IDUA gene on chromosome 4p16.3.

Genes annotated directly (1):
- IDUA (alpha-L-iduronidase): IAGP from ClinVar; IAGP from OMIM; IAGP from ClinVar PMID:10215409; 4 more

Identifier: DOID:0111389
Synonyms: MPS1H/S; MPS1-HS; MPSIH/S; mucopolysaccharidosis, MPS-I-H/S; Mucopolysaccharidosis type 1H/S; Mucopolysaccharidosis Type Ih S
Parent terms: is a autosomal recessive disease; is a mucopolysaccharidosis I
